frontonasal dysplasia 1
Homo sapiens, Rat Genome Database disease ontology annotations

A frontonasal dysplasia that is characterized by hypertelorism, wide nasal bridge, broad columella, widened philtrum, widely separated narrow nares, poor development of nasal tip, midline notch of the upper alveolus, columella base swellings and a low hairline, and has material basis in homozygous mutation in the aristaless-like homeobox-3 gene (ALX3) on chromosome 1p13.

Identifier: DOID:0081045
Synonyms: FND1
Parent terms: is a autosomal recessive disease; is a frontonasal dysplasia; is a dysostosis; is a Hypertelorism
Evidence codes: IAGP association of genotype and phenotype

Genes annotated directly (1):
- ALX3 (ALX homeobox 3): IAGP from ClinVar; IAGP from OMIM; IAGP from ClinVar PMID:19409524; 1 more
